combined oxidative phosphorylation deficiency 52
Caenorhabditis elegans, Alliance of Genome Resources disease annotations

A combined oxidative phosphorylation deficiency characterized by infantile onset, lactic acidemia, hypotonia, respiratory chain complex II and III deficiency, and multisystem organ failure that has material basis in homozygous mutation in the NFS1 gene on chromosome 20q11.

Identifier: DOID:0070425
Synonyms: COXPD52; NFS1-RELATED CONDITION
Parent terms: is a autosomal recessive disease; is a combined oxidative phosphorylation deficiency
Evidence codes: IEA electronic annotation

Associated genes (1):
- nfs-1 (cysteine desulfurase): implicated via orthology, IEA based on NFS1 (Hsa)
